rough endoplasmic reticulum membrane
Canis lupus familiaris, Gene Ontology annotations

The lipid bilayer surrounding the rough endoplasmic reticulum.

Identifier: GO:0030867
Synonyms: RER membrane; rough ER membrane
Parent terms: is a endoplasmic reticulum membrane; is a bounding membrane of organelle; part of rough endoplasmic reticulum
Child terms with annotated genes: signal recognition particle receptor complex (2); endoplasmic reticulum Sec complex (2); translocon complex (6); cytoplasmic side of rough endoplasmic reticulum membrane (3)
Aspect: cellular component
Evidence codes: IEA electronic annotation; ISS sequence or structural similarity

Genes annotated directly (2):
- MACO1 (macoilin 1): located in, IEA; ISS
- CCDC47 (coiled-coil domain containing 47): located in, ISS; IEA

Genes annotated directly: located in, IEA (5):
- SUCO (SUN domain containing ossification factor)
- PLOD2 (procollagen-lysine,2-oxoglutarate 5-dioxygenase 2)
- PLOD1 (procollagen-lysine,2-oxoglutarate 5-dioxygenase 1)
- PI4KB (phosphatidylinositol 4-kinase beta)
- TMEM97 (transmembrane protein 97)

Further genes annotated to more specific terms (12):
SEC63, SEC61B, RPL27, EPM2A, SRPRA, LOC119881676, SRPRB, ALG5, SEC61A1, SEC61A2, ARL6IP1, SEC61G
